Pathway: Muscarinic acetylcholine receptor 1 and 3 signaling pathway
Species: Rattus norvegicus
Database: PANTHER Pathway, Enrichment Map gene sets
Identifier: P00042
Note: members projected from human orthologs

Genes (39):
Gnb2, Gng8, Prkcg, Grin2c, Prkce, Gnb4, Pkn1, Prkch, Grin2a, Prkcq, Pkn2, Itpr2, Gng3, Gnb5, Prkci, Prkcb, Chrm1, Grin2d, Slc18a3, Gng11, Gng7, Slc5a7, Grin1, Prkca, Gngt2,
Gng5, Plcb4, Gng10, Gna11, Itpr1, Prkcz, Gnb3, Gnaq, Gna14, Prkcd, Gnb1, Chrm3, Itpr3, Grin2b
